phosphorylation-dependent protein binding
Sus scrofa, Gene Ontology annotations

Binding to a protein upon phosphorylation of the target protein.

Identifier: GO:0140031
Parent terms: is a modification-dependent protein binding
Aspect: molecular function
Evidence codes: IEA electronic annotation; ISS sequence or structural similarity

Genes annotated directly (1):
- SOCS2 (suppressor of cytokine signaling 2): enables, ISS; IEA

Genes annotated directly: enables, IEA (7):
- ANK2 (ankyrin 2)
- PELI2 (pellino E3 ubiquitin protein ligase family member 2)
- PLCG2 (phospholipase C gamma 2)
- PTPN6 (protein tyrosine phosphatase non-receptor type 6)
- SOCS7 (suppressor of cytokine signaling 7)
- TOPBP1 (DNA topoisomerase II binding protein 1)
- VAV1 (vav guanine nucleotide exchange factor 1)
